CUGCCCU
Mus musculus, miEAA, miRBase Seed family mature

microRNAs (2):
mmu-miR-18a-3p, mmu-miR-7069-3p
